Gene list: regulation of cyclin-dependent protein kinase activity (GO:1904029)
Species: Caenorhabditis elegans
Database: WormEnrichr library GO Biological Process AutoRIF Predicted zscore
Set type: genes predicted for the term from their co-expression with genes already linked to it

Genes (200):
afd-1 ags-3 apb-1 arrd-4 atf-6 bath-9 baz-2 bed-2 bet-1 bet-2 C05D9.7 C05E11.3 C06A5.3 C06A6.2 C06B8.7 C08F1.10 C16H3.3 C17H11.6 C34F6.9 C40A11.6 C52B9.8 C56E6.2 cam-1 casc-3 cbp-1
cdc-14 cdc-25.2 cec-1 ced-11 ceh-16 ceh-20 ceh-27 ceh-58 ceh-86 cey-1 cfz-2 chd-3 chd-7 citk-1 cnt-2 coh-1 csk-1 cst-1 cutl-2 cwn-2 cyd-1 daf-1 daf-19 ddr-2 dgn-1
din-1 dip-2 dpy-21 dpy-27 dsh-1 dsl-3 ebax-1 EEED8.15 EEED8.2 efn-4 egl-27 epc-1 exc-4 eya-1 F09C8.2 F12F6.1 F13C5.2 F14B4.1 F20C5.6 F31A3.5 F33E2.5 F43G6.4 F44F1.6 F46H5.4 F52G3.1
F53B3.5 F57A8.1 F57G12.1 F58H1.5 F59C12.3 fbxc-40 fbxc-51 flcn-1 flh-2 fox-1 gei-4 gldi-4 goa-1 grdn-1 ham-2 hil-2 hil-3 his-24 hlh-14 hmg-1.1 hmg-1.2 hmg-11 hmp-1 hmr-1 hpk-1
hpl-1 htz-1 igcm-3 inx-3 irx-1 K04B12.2 K09F5.6 K10C3.4 kal-1 klp-20 ksr-1 ldb-1 let-19 let-418 let-526 let-607 lgl-1 lin-40 lin-66 lron-11 lsy-12 lsy-22 M01B2.10 M03D4.4 mab-20
madf-2 mbk-2 mec-8 mel-11 mig-13 mix-1 miz-1 mls-2 mnp-1 ncx-3 nfyb-1 nlr-1 nova-1 nra-3 nsy-1 pat-9 pbrm-1 pha-4 pis-1 pkn-1 pop-1 pqn-21 pqn-41 pqn-80 ptp-3
pxd-1 R02D5.1 R04E5.8 rbr-2 rgs-5 sdn-1 sel-12 set-16 set-19 skr-21 somi-1 sor-1 sox-2 spat-3 spc-1 sto-1 sup-37 swan-2 swsn-3 swsn-4 swsn-7 syd-2 sys-1 T02E9.5 T03F1.6
T09B4.5 T22B7.4 T23F11.4 T24B8.3 T26C12.3 T28F4.1 tam-1 tcl-2 tol-1 tres-1 tsp-21 unc-130 unc-62 unc-84 vab-1 vab-23 vab-3 wnk-1 wrm-1 Y119C1B.10 Y48G1C.12 Y49A10A.2 zfp-1 ZK484.3 ZK512.1
